Relations of Homo sapiens DNAJC24 in curated interaction databases, through Pathway Commons

DNAJC24 interacts with ASPSCR1 (BioGRID) [PMID 35271311]; CAPRIN1 (BioGRID) [PMID 33957083]; CLK1 (BioGRID) [PMID 26167880]; DNAJA2 (BioGRID) [PMID 35271311]; DPH1 (BioGRID) [PMID 33957083]; DPH2 (BioGRID) [PMID 33957083]; HMGXB4 (BioGRID) [PMID 26496610]; NUP88 (BioGRID) [PMID 35271311]; ZRANB1 (BioGRID) [PMID 35944360].